Organism: Homo sapiens
Source: ChEA3 tissue library, prostate
Content: genes co-expressed with the factor in samples of this tissue

Co-expressed genes (300):
OMG, SMG1, GPR18, BRWD1, NF1, RBM39, AC092881.1, PHC3, CRLF3, MPV17L, ZDHHC21, N4BP2L2, ARIH1, NHLRC2, SCAF11, HELZ, RP1-37M3.8, PSMD10P1, INTS6, ZNF708, TAS2R30, CPSF6, NKTR, ZNF507, VPS13C,
PIAS2, DDX17, MED28, FBXO22, ZNF493, PIAS1, ZNF432, RGPD6, TXLNGY, TRIM13, TAS2R64P, ZNF587B, UBN2, SMAD2, MLH3, AKAP11, RALGAPA1, KANSL1L, SRSF6, INO80D, BBIP1, EFCAB13, TAF9BP1, SMAD4, KRABD5,
ZNF431, ZNF780B, ZNF587, MDM4, ZBTB44, BRAF, MBTD1, TAS2R18P, ZNF280D, MRTFB, NHLRC3, SLC25A36, ICE2, LRRC37B, RABEP1, FBXL20, MKLN1, RP11-226E21.4, GCNT7, SHPRH, MINDY2, ARL17B, WSB1, RESF1, MON2,
MFSD1P1, GK5, SERPINA10, ABCA5, HOOK3, HLA-DQA1, AGO3, ZNF562, DTWD1, RSKR, EXOSC6, USP34, ZC3H14, NAA16, LCOR, MAP3K2, FAM9C, RBM26, PAWR, XRN1, ZNF37A, TET2, OGT, MYO9A, ALG13,
RC3H1, NUFIP2, GCC2, THUMPD1, GABPB1, MSI2, PYGO1, LNPEP, HYCC2, RORA, RP11-393I2.2, GPATCH2L, ZNF26, PUS7L, CEP83, RP11-995C19.2, ZNF528, SMG1P3, REL, PAN3, PLEKHA5, ZNF529, NOTCH2NLA, TYW5, ZNF841,
LRRTM2, RALGAPB, DDX18P5, SLX4IP, METTL21AP1, TVP23C, GPR22, RP11-274B21.1, PCNX4, AC074141.3, ATM, CATSPER2, LPP, ZNF226, ATF7IP, DMTF1, ZNF559-ZNF177, KANSL1, SMG1P1, POU5F2, NFAT5, ZNF891, RP11-347C12.1, DPY19L3, POU2F1,
CHD2, DENND4A, ZNF721, BNIP3P40, TIGD1, ZDHHC17, PPHLN1, NPIPB4, DDX18P1, USP45, RASGRP1, FARP1, AC074367.1, ZNF621, ATAD2B, N4BP2, CHD9, FNTA, NEDD4, LHFPL5, DPP8, RP11-15E18.5, DMAC2L, LRRN3, DYNAP,
CNOT2, LRRC37A3, ATG2B, MEGF11, RP11-22B10.3, DAAM1, ARID1B, B4GALNT2, USP8, DICER1, ZNF586, MAK, TNRC6B, MBD5, TRIP11, ZNF652, BMS1P1, ELK4, SYNJ2BP, NAPG, FAM241A, TIMM9P2, AP000769.1, CHORDC1, RELCH,
ZNF33A, GOLGB1, RIMKLB, ZNF480, PFN1P2, PCCA, PLCB1, NCBP3, AC069063.2, HERC2P9, CEP95, RIF1, SYNRG, ZNF451, ZNF814, NPIPB5, ZNF292, CLIP1, PCMTD1, ZBTB37, SENP6, RP11-474L11.5, MTND4P32, NPEPPS, ZNF84,
DPH6, UTY, ZNF407, CFLAR, RPS6KB1, TAB3, PPM1A, MTMR10, ARHGAP12, MTND2P2, ZNF268, ZNF546, PTAR1, NABP1, HNRNPH1, ZNF233, CCDC14, RP4-620E11.4, CLEC2D, ZFP14, USP15, DDX3P1, ZNF790, ARHGEF12, ZNF181,
NPIPB9, ATP8A1, DNAJC10, RNF169, ZNF283, ABCA6, QRSL1P3, MGA, RP11-123N4.4, ZNF577, ATXN7, ZNF10, RP11-437B10.1, ARL5A, RGS17, USP7, CDK12, RPAIN, PBOV1, ZNF506, TAOK1, ZNF43, ZNF37BP, BAZ2B, KIAA0825,
ZBTB20, BPTF, COBLL1, ZNF264, RP11-225N10.3, MYSM1, YAF2, ATP6V0A2, SREK1, ZNF667, RGPD5, LRP6, PIGFP2, RP11-142C4.5, FRYL, ZNF320, RFFL, MTND5P26, PIK3C2A, TLK1, BNIP3P27, ZNF571, AMN1, NOPCHAP1, LRP2BP

Transcription factor: ZNF207 (zinc finger protein 207)
